Organism: Homo sapiens
Source: GenCC gene-disease validity submissions

Genes (1):
- HNF1B (HNF1 homeobox B): supportive (autosomal dominant, Orphanet) PMID:28566479

Disease: renal dysplasia, bilateral
Identifier: MONDO:0019645
